Organism: Homo sapiens
Source: miEAA, miRWalk GO mature

microRNAs (63):
hsa-miR-29c-3p, hsa-let-7a-5p, hsa-miR-652-3p, hsa-miR-339-5p, hsa-miR-769-5p, hsa-miR-127-3p, hsa-miR-211-5p, hsa-miR-181a-5p, hsa-miR-9-3p, hsa-miR-15a-5p, hsa-miR-30b-5p, hsa-miR-150-5p, hsa-miR-106a-5p, hsa-miR-140-5p, hsa-miR-125b-5p, hsa-miR-1-3p, hsa-miR-103a-3p, hsa-miR-379-5p, hsa-miR-130b-3p, hsa-miR-146a-5p, hsa-miR-9-5p, hsa-miR-155-5p, hsa-miR-27a-3p, hsa-miR-30c-5p, hsa-miR-320a-3p,
hsa-miR-148b-3p, hsa-miR-33a-5p, hsa-miR-200a-3p, hsa-miR-340-5p, hsa-miR-192-5p, hsa-miR-196a-5p, hsa-miR-186-5p, hsa-miR-218-5p, hsa-miR-122-5p, hsa-miR-615-3p, hsa-miR-335-5p, hsa-miR-16-5p, hsa-miR-484, hsa-miR-17-5p, hsa-miR-223-3p, hsa-miR-204-5p, hsa-miR-126-3p, hsa-miR-342-3p, hsa-miR-15b-5p, hsa-miR-505-3p, hsa-miR-365a-3p, hsa-miR-22-3p, hsa-miR-361-5p, hsa-miR-21-5p, hsa-miR-26b-5p,
hsa-miR-32-5p, hsa-miR-29b-3p, hsa-miR-145-5p, hsa-miR-183-5p, hsa-miR-101-3p, hsa-miR-375-3p, hsa-miR-124-3p, hsa-miR-25-3p, hsa-miR-324-3p, hsa-miR-19b-3p, hsa-miR-215-5p, hsa-miR-1260b, hsa-miR-34a-5p

microRNA set: GO0030183 b cell differentiation
